Organism: Homo sapiens
Source: Enrichr library Rare Diseases GeneRIF ARCHS4 Predictions
Set type: genes associated with a disease
Resource: https://www.ncbi.nlm.nih.gov/gene/about-generif

Genes (200):
CSRP2, DBN1, ADAMTS19, RBPMS2, ZIC5, CLDN6, IPO5, USP44, LRRN1, SALL4, SEPTIN10, ZNF462, EPHA1, SEPTIN2, ZIC2, BCAT1, LRRK1, PTPN13, PODXL, C13orf42, GPR176, SMO, L1TD1, SHROOM3, PTPRK,
YAP1, IDH1, MPDZ, NR6A1, YES1, MTA3, SALL1, MAGI1, COL4A6, AMOTL1, LGR4, CBX1, PLS3, CBX5, SINHCAF, MYH10, ROR2, FGFR1, NLGN4X, FRAS1, SEPTIN11, ZFP42, CTBP2, PCDH18, FBN3,
SMARCA1, DOCK1, APELA, CER1, CNMD, VRTN, COL5A2, NOTCH3, RRAS2, COL4A5, NEO1, HHLA1, SH3PXD2B, PAICS, RHOBTB3, DSC2, TENT5B, HMGA2, GLI3, TENM3, HIP1, SDK2, POU5F1, PXDN, RAI14,
FERMT2, TJP1, MID1, DSG2, GPC6, ADAMTS7, DSC3, LOC102724560, CYP2S1, CNTNAP2, GLI2, AFDN, TRIM24, GLDC, HNRNPA2B1, NAV2, ADGRL2, ABHD12B, ANOS1, SMARCC1, NCKAP1, HMGB3, LIN28A, CRIPTO, ADH5,
SOX2, RYK, ENAH, KDM1A, PRTG, IGF2BP3, PAWR, PHC1, ZNF423, MSH2, LIN28B, GULP1, AASS, XRCC5, BMPR1A, IGDCC3, SFRP1, PTPRS, PTPN14, IGF2BP2, HNRNPA1, VANGL2, MDK, TEAD3, G3BP1,
ARMCX2, EFNB2, TCEAL9, DPPA4, TMEM98, PLEKHA8, NONO, DLG5, HNRNPA0, TSPAN6, SLC16A1, GJC1, NXN, SALL3, P3H2, CRIPTO3, IGF2BP1, TCF7L1, LRIG3, MEST, SLC7A3, DNMT3B, LRP6, CHD7, PRKCI,
SALL2, NINL, TMEM97, CD24, SERPINH1, CDH2, TEAD2, PTPRG, BCL9, PERP, IGSF3, KDM5B, HEPH, CDH3, IL17RD, FGD1, HACD3, RCOR2, TRIM71, FZD7, QSER1, CCNG1, MFAP2, NYNRIN, PSAT1,
CACHD1, ESRP1, CBX2, TET1, SEPHS1, ZIC3, ZNF532, CTNND1, FZD2, CECR2, ALDH7A1, NECTIN1, USP22, NASP, PTK7, LAPTM4B, SEMA6A, NT5DC2, ZSCAN10, WWC2, PTGFRN, PRDM14, GPX8, KHDRBS1, GPC4

Set: Imperforate anus
